adrenoleukodystrophy
Homo sapiens, Harmonizome dataset GeneRIF Biological Term Annotations

A leukodystrophy that disrupts the breakdown of very-long-chain fatty acids resulting in progressive brain damage, failure of the adrenal glands and eventually death. (Human Disease Ontology, DOID_10588)

Set type: biological term
Association: gene-biological term associations from literature-supported statements describing functions of genes
Measurement: association by literature curation

Genes (13):
ACSBG2 ABCD3 F8 PEX12 PEX19 CBS ACSBG1 ABCD1 BCAP31 EIF2B2 CHIT1 ABCD2 ABCD4
